Organism: Drosophila melanogaster
Source: FlyEnrichr library GO Molecular Function 2018
Set type: genes annotated to a Gene Ontology molecular function

Genes (16):
eEF1alpha2, mRRF2, CG4849, eEF1alpha1, eEF2, eEF5, eEFSec, mEFTu1, mEFG1, eEF1delta, Dgp-1, eEF1gamma, mEFTs, CG2017, mEFTu2, eEF1beta

Gene list: translation elongation factor activity (GO:0003746)
